Relations of Homo sapiens KIAA1143 in MSigDB transcription factor motif sets, through Pathway Commons

KIAA1143 has its expression controlled by E2F1; YY1.